Taenia tecta, dorsal part, layer 2
Mus musculus, Enrichr library Allen Brain Atlas

Set type: genes expressed above or below the brain average in a brain structure
Resource: http://www.brain-map.org/

Up-regulated or higher (301):
A3galt2 Aanat Abcc6 Adamts13 Agbl3 Prg3 Aldh3a1 Aldob Alx3 Ambp Angptl4 Ankrd17 Ap1m2 Aqp8 Arrdc5 Asnsd1 Astl Bace2 Baiap2l2 Bank1 Bbs1 Bcl2a1a Bcorl1 Bmp3 Bpifa2
C11ORF96 C14ORF180 C18ORF21 C1d C1qtnf3 C3ORF20 C5ORF45 C9ORF116 C9ORF43 Casp4 Casp9 Cbl Ccar1 Ccl5 Ccnyl1 Cd180 Cd19 Cd274 Cdh16 Chmp6 Chrna2 CHST6 Clec4a2 Clec7a Clhc1
Cox15 Cpsf4l Crabp1 Crip1 Csn3 Cst6 Dcstamp Ddr2 Ddx3y Dedd Dhrs9 Dnajb9 Dnajc19 Dpp4 Dpys Dusp2 Dut Emp1 Endog Entpd8 Ephx2 Eri1 Exoc5 Fam180a Fam3c
Fbxo48 Fcer1g Fgf4 Figla Fosl2 Frzb Fscn2 Ftmt Ftsj3 Fuca2 Fut7 Fzd10 Gabpa Gabrr1 Gabrr2 Gadd45g Gal3st2 Gas2l1 Gata1 Gatc Gbgt1 Gbx1 Gdf15 Gdpd3 Gdpd4
Gjb4 Gng4 Gnpda2 Golga4 Gpr141 Gpr3 Gpr65 Gprc5a Grk5 Gstm1 Gtf2h3 Gtpbp4 Guf1 Has2 Hat1 Heatr1 Hes1 HIST2H3A Hoxb4 Hspa1l Ifit1 Ifngr2 Igbp1 Igf1 Igsf1
Il36a Il5 Inhbc Ipo5 Kank1 Kank3 Kcng2 Kcnk9 KIAA0040 Kiss1 Krt17 Lama4 Lgals12 Lgr6 Lilrb4a Liph Lipt1 Lman1l Lrrc15 Lrrc25 Ltbp1 LTO1 Ly9 Lyzl1 Map2k2
Mas1 Matcap1 Matn2 Mbd4 Mcph1 Mctp1 Med11 Metap1 Mgat4c Mmp21 Mnx1 Mrgprd Mtx2 Mybl1 Myo3a Myot Ncapg2 Ndst4 Nectin1 Neil2 Neurog2 Nfxl1 Nhp2 Ninj2 Npc1l1
Nr0b2 Nsun3 Ntpcr Nudt16 Nup210l Ocel1 OR1I1 Or1q1 Or2t6 Or4k1 Or52b2 OR7C1 Ormdl1 Osbpl11 Otx1 Oxtr Papss1 Pcdhgb1 Pcsk5 Pdgfc Pgap1 Pglyrp3 Phf13 Pik3c2a Pkp4
Pla2g4c Plb1 Plch1 Plpp7 Ccn3 Pnpla5 Polr1h Ppara Ppfibp1 Ppp1r35 Prf1 Prpsap1 Prr15l Psma8 Ptpn1 Ptprh Pum1 Pus3 R3hdml Rab22a Rab39b Rab44 Rapsn Rasl12 Rbm45
Rdh12 Rest Rims4 Ripk4 Rnf183 Rorc S100g Sec61b Sema3a Serpina12 Serpina5 Sh2d6 Sirpb1a Six5 Slc12a1 Slc22a2 Slc25a21 Slc30a10 Slc38a5 Slc40a1 Slc44a5 Slc45a2 Slc49a4 Slc60a1 Slc67a2
Slc7a7 SLCO1A2 Slco4c1 Snapc2 Sox17 STRA13 Sun3 Syde2 Taar6 Tafa2 Tafa4 Tarbp2 Tatdn3 Tbc1d14 Tbx2 Tcf15 Tdrd6 Tekt3 Tent5b Tex22 Tfap2e Tff3 Tfpi2 Tm4sf20 Tmeff1
TMEM110-MUSTN1 Tmem127 Tmem240 Tmem245 Tmem40 Tmem69 Tmprss15 Tpo Trp53 Tslp Txndc17 Usp37 Usp42 Usp51 Uxt Vac14 Wdr25 Wif1 Wnt3 Wnt5b Ydjc Zdhhc11 Zfp786 Zmynd15 ZNF595
ZNF729

Down-regulated or lower (300):
Slc3a1, Ccdc54, Il1r1, Mrgprf, Dnajc12, Tgif1, G0s2, Kcnj10, Mlycd, C7ORF34, Oasl2, Efcab9, Ak8, C1ORF177, Esrp2, Zc3h8, Cdyl, Elovl1, Slc2a5, Mrgprx2, Map3k6, Baz2b, St6galnac1, Utp11, Rbms3,
CYP4A22, Pglyrp1, Il7r, C6ORF211, Hspb8, Dppa5a, Pou2af1, C12ORF66, Klb, Lamb2, C6ORF165, Arrdc2, Trim28, Fkbp14, Tmem154, C9ORF156, Il12b, Cdkn2d, Evpl, Sdsl, Pgm3, Cited1, Fzd9, Naga, Nfkbib,
Tmem150b, Numa1, ZNF566, Mcc, Hmg20b, Gtf2a1l, C2cd3, Espnl, Slc7a10, Yipf6, Timm17b, C16ORF70, Acsbg1, Pskh1, Rabl2, Aebp1, Ltbp3, Sparc, Ppp1r14d, Cog8, Aldh18a1, Izumo3, Rcan3, Foxo4, Lrrcc1,
Dpy19l2, Arhgef40, Ddx51, Wfdc9, Ddx60, Phospho2, Def6, Igfals, Pdcd1lg2, Ofd1, Yipf2, Poglut1, Il6st, Fcgbp, Slc6a9, Ccr7, Dio1, Mettl15, Hes3, Fnta, Fam89a, Aen, Agtr2, Tex101, Pparg,
Grhpr, Slco4a1, Tnni2, Gsto2, Ucp3, Prr15, Banf2, Acsm5, Zfp92, Myl2, Atp7a, Anxa10, Sh2b2, Gpam, Sowahd, Ebf1, Cfap57, Rhbdf2, Sdr9c7, Guca1a, St8sia6, Syt8, Pcdhb16, Prss36, Plcb2,
Or52d1, Gip, Actl9, Arhgap9, Guca2a, G6pc3, Pla2g4b, Ush1c, Ccdc137, LOC100652824, Timp4, Pigz, Itpkb, Tsfm, Scn9a, Adipor2, Exosc4, Dach1, Dtx3l, Orc3, Hmx3, Angpt4, Nudt17, C11ORF74, Nup37,
TAS2R4, Greb1, Gck, Nkapl, Afp, Il12rb1, Agmat, C7ORF55, Exosc3, Stat5a, Crebl2, Rdm1, Gemin7, Nfkbie, Tmprss4, Plekha4, Mtrr, Crot, Htra2, Nck1, Ankrd33, Aspg, Tram1l1, Stard10, Cep350,
Hes6, Hcn2, Iqub, C15ORF48, Gosr1, Ccdc13, Cpa2, Slc39a8, Snip1, Arl6ip4, Zcwpw2, Slc16a6, Il33, Trim72, Ube2i, Itk, Fam89b, Cxcr6, Ampd2, Emb, Mtus1, Arrdc1, Ephb2, Recql4, Spg7,
C1ORF194, Lamtor2, Nr1i3, Lsm6, Sftpd, Stat1, Tmt1b, F2r, Etfrf1, Mos, Bcl2l14, Rnf170, Acer2, Sall2, Pno1, Ifng, Cenpl, Fkbp7, Stard9, Krt18, Lrguk, Nr1h3, Fbxo2, Reep4, Slc4a2,
Gckr, Ptprcap, Tmem208, MGC50722, Frrs1, Styk1, Mid1ip1, Tmem160, Znhit6, Nxt2, Spef2, Fbln5, Chrac1, Cbln1, Slc39a14, Rabep2, Stap2, Washc4, Rcbtb1, Fgfr3, Dgcr2, Alkbh2, Chst3, Crybb1, Dlx5,
C7ORF49, Sox21, Atg2a, Slc17a3, Spag6, Pcolce2, C16ORF93, Sstr5, Adgre5, Mab21l1, Lepr, Als2cl, Gpld1, Ephx3, Epha8, Prodh2, Pnpla7, Scx, Clcn5, Cdh22, Taok2, Septin6, Magee2, Zfp512, Cd40,
Tfap2c, Impg1, Prr5l, Adgrg3, Btd, Rbm8a, Oxnad1, Htr4, Grk1, Sncg, Tat, Adap2, Adpgk, Csrp3, Spink5, Cd209a, Ei24, Yars1, Nid2, Rgs16, Prox2, Sgo1, Fam149a, Blmh, Nudt12
